GO term: UDP-glucose 4,6-dehydratase activity
Species: Gallus gallus
Database: Gene Ontology annotations
Description: Catalysis of the reaction: UDP-D-glucose = H2O + UDP-4-dehydro-6-deoxy-D-glucose.
Identifier: GO:0050377
Parent terms: is a hydro-lyase activity
Aspect: molecular function
Evidence codes: IEA electronic annotation

Genes annotated directly (1):
- TGDS (TDP-glucose 4,6-dehydratase): enables, IEA
